Organism: Bos taurus
Source: Gene Ontology annotations
Aspect: biological process
Evidence codes: ISS sequence or structural similarity

Genes annotated directly (1):
- ATG4A (autophagy related 4A cysteine peptidase): involved in, ISS

GO term: protein delipidation
The breakage of covalent bonds to detach lipid groups from a protein.
Identifier: GO:0051697
Parent terms: is a protein modification process
